inorganic triphosphate phosphatase activity
Macaca mulatta, Gene Ontology annotations

Catalysis of the reaction: H2O + inorganic triphosphate = diphosphate + phosphate.

Identifier: GO:0050355
Synonyms: tripolyphosphatase activity
Parent terms: is a pyrophosphatase activity
Aspect: molecular function
Evidence codes: IEA electronic annotation

Genes annotated directly (2):
- PRUNE1 (prune exopolyphosphatase 1): enables, IEA
- RNGTT (RNA guanylyltransferase and 5'-phosphatase): enables, IEA
